Organism: Mus musculus
Source: TFLink, small-scale evidence

Targets (1):
- Bmp7 (bone morphogenetic protein 7): inferred by curator [TRRUST]; PMID 17452977, 29087512

Transcription factor: Lmo4 (LIM domain only 4)
